ZNF395 (zinc finger protein 395)
Homo sapiens, TFLink, small- and large-scale evidence

Targets (680):
AAGAB, ABCA3, ABCA5, ABCE1, ABCF2, ABLIM3, ACOT7, ACSF3, ACSL4, ACSL6, ACTG1, ACVR1B, ADAM9, ADAT3, ADCK1, ADD1, ADGRB3, ADGRG3, ADK, AEN, AFG2B, AHCTF1, AHCYL2, AHI1, AIMP2,
AKR1E2, ALG6, ALKBH2, ALKBH8, ANAPC10, ANAPC7, ANGEL2, ANKRA2, ANKRD40, ANKRD65, ANKS6, ANKZF1, ANO7, AP2A2, AP2S1, AP3B2, AP3M2, AP4E1, APAF1, APBB1, AQP8, AREL1, ARFRP1, ARHGEF2, ARID4A,
ARMH4, ARPC2, ARV1, ASIC4, ATF7IP2, ATG4D, ATG9A, ATL3, ATP6V0A2, ATP6V1B2, ATXN7L2, AUNIP, AVPI1, B3GAT3, BABAM1, BARHL1, BCAS2, BCAT1, BCKDK, BCL7C, BIN1, BIRC5, BLOC1S4, BMAL1, BRD3,
BRD4, BSG, C11orf21, C12orf43, C12orf76, C17orf58, C19orf38, C19orf44, C19orf81, C1orf159, C3orf86P, C6orf52, C6orf89, C9orf78, CABIN1, CAD, CALCOCO1, CALM1, CALM2, CALM3, CALR3, CAPG, CAPN15, CARINH, CARMIL2,
CASP8, CASS4, CBX7, CCAR1, CCDC136, CCDC137, CCDC163, CCDC174, CCDC86, CCPG1, CDC16, CDC42SE1, CDCA3, CDH23, CDK5, CDK5RAP2, CENPF, CEP128, CFAP206, CFL1, CHCHD1, CHD2, CHD4, CHD7, CHFR,
CHIC2, CHST10, CLASP1, CLEC16A, CLP1, CLPX, CLSTN1, CMTM3, CNOT1, COG8, COXFA4, CP, CPNE2, CRADD, CRAMP1, CTSB, CTTN, CTTNBP2, CTU2, CXXC1, CYB5R4, CYCS, DCTN2, DDX17, DDX23,
DDX46, DESI1, DFFA, DGCR8, DGKQ, DHDDS, DHRSX, DHX40, DIP2A, DNAAF5, DNAJC2, DNHD1, DNM1L, DOLPP1, DPH2, DPH3, DPH5, DUSP8, DYNC2I2, EHBP1L1, ENY2, EOGT, EPOR, ERMAP, ERP44,
EXOC2, EXOC6, EXOSC9, F2RL3, FAM222A, FANCD2, FARS2, FASN, FAXDC2, FBXL19, FBXO15, FBXO30, FBXO42, FCF1, FCHSD2, FEM1A, FGGY, FIBP, FKBP1A, FKBP8, FLYWCH1, FOXRED1, FZD3, G3BP2, G6PC3,
GAB2, GABPB2, GALM, GAREM2, GARS1, GBA1, GDPD5, GFER, GFM1, GLRA1, GNB1, GNB4, GNG4, GNL3L, GOLGA8A, GORASP2, GP6, GPT2, GRHL1, GRK4, GSPT1, GSTCD, GTF2H4, GTF2IRD1, GTF3C3,
H3-3A, H3C1, H4C1, HACD2, HDAC6, HEMGN, HERC1, HIKESHI, HM13, HMBOX1, HMBS, HMX3, HNRNPAB, HNRNPF, HP1BP3, HSD11B1L, HSF2BP, HSPA9, HSPH1, HTR5A, IDUA, IFI16, IFRD1, IFRD2, IFT140,
IFT20, IFTAP, IGF1R, IKBIP, IKZF2, IL1R1, IMPACT, ING3, INTS12, INTS9, INVS, IQCH, IRF2BP2, ISG20, KANSL3, KATNA1, KCNAB1, KCNB1, KCNK1, KCNK12, KCTD21, KCTD5, KHSRP, KIAA1586, KIFC1,
KIFC3, KLC1, KPNB1, L3MBTL2, LACTB2, LAMTOR1, LARP4B, LARS1, LASP1, LCOR, LEMD2, LEPROTL1, LHFPL4, LIG1, LIG4, LSM10, LTV1, LYPLA1, LYPLA2, LYRM4, LZIC, MAD1L1, MALSU1, MAN2A2, MANBAL,
MANEAL, MAPK8IP2, MARCHF2, MARS1, MASP2, MATR3, MAZ, MCM8, MCUR1, MDH1, MED27, MEF2C, MELK, METTL2B, METTL3, MFAP3L, MICOS13, MIER1, MKRN3, MLXIP, MMACHC, MON1A, MPI, MPND, MPV17L2,
MRGBP, MRPL24, MRPL36, MRPS33, MTHFD1L, MUS81, MXD1, MYBL2, MYCL, NADK2, NAE1, NAGLU, NAPEPLD, NCAPH, NDC1, NDOR1, NDUFAF6, NDUFB10, NDUFS6, NDUFV3, NEUROD4, NFATC3, NFE2, NFE2L2, NFIX,
NFYB, NIP7, NMNAT1, NOC3L, NOM1, NOP14, NOP2, NOS3, NOSIP, NOXO1, NPEPPS, NPL, NR0B2, NR1D2, NRBF2, NSUN5, NTHL1, NUDCD1, NUDCD3, NUDT13, NUMA1, NUMBL, NUP42, NUP93, OPLAH,
ORMDL3, OSBP2, OTUD5, OTUD7A, OXNAD1, P4HB, PACS2, PAFAH2, PAIP2, PAK1IP1, PANK4, PARG, PARP12, PATZ1, PCLAF, PCSK6, PDS5B, PECAM1, PEMT, PEX26, PGGT1B, PGP, PHB1, PHF12, PHF13,
PHF21A, PI16, PIERCE2, PIGZ, PIK3AP1, PINX1, PIPOX, PKD1L2, PKN1, PLEKHF2, PLEKHM3, PMS2, PNPT1, POLR1G, PPAN, PPM1A, PPOX, PPP1R13L, PPP1R15A, PPP5D1P, PRDM2, PRELID3A, PRKCA, PROSER2, PRPSAP1,
PRR11, PRR5, PSMC2, PTBP1, PTBP3, PTK2, PTP4A3, PTPRS, PXMP4, PXN, QSOX2, RAB29, RAB7A, RABGAP1L, RAD9B, RALGDS, RANBP10, RBBP4, RBM14, RBM28, RBM45, RCAN1, RERE, RHNO1, RHOA,
RHOBTB3, RIN3, RIPOR3, RNASEH1, RNF145, RNF166, RNF167, RNF220, RPF1, RPIA, RPL36, RPS7, RRP12, RRP1B, RTF1, RWDD1, RXRA, RYBP, S100A2, S100Z, SACK1A, SAE1, SAMD4A, SAMD9L, SAR1B,
SCAMP4, SCAMP5, SCG3, SCRIB, SCRT1, SDAD1, SDE2, SEC14L1, SFXN1, SH2D2A, SH2D6, SH3GL1, SHLD1, SHLD3, SIPA1L3, SKA2, SKIC8, SLC12A2, SLC14A1, SLC25A11, SLC25A20, SLC25A6, SLC38A7, SLC39A3, SLC45A4,
SLC48A1, SLC4A2, SLC67A1, SLC7A6, SLC8A2, SLK, SLMAP, SLX9, SMARCA4, SMARCAL1, SMDT1, SMG5, SMURF1, SNF8, SNX12, SOCS4, SOX6, SOX7, SPG11, SPMIP8, SPTAN1, SPTBN4, SRGAP3, SRP19, SRPRA,
SRRM3, ST3GAL2, ST6GAL1, ST7, STAP2, STAT1, STAT5B, STAU2, STC2, STMN3, STRADB, STRIP1, SUMO2, SUMO3, SYNCRIP, SZRD1, TAF13, TAF3, TAF5L, TAL1, TANC1, TASOR2, TBC1D13, TBX6, TCEA2,
TCERG1, TCP11L2, TCTA, TDRKH, TECPR1, TFAP2A, TFR2, TGFBR3, THAP8, THOC1, THUMPD2, THUMPD3, TIMM21, TIMM23, TIMM23B, TM2D2, TMBIM1, TMED1, TMEM11, TMEM145, TMEM14B, TMEM161B, TMEM181, TMEM203, TMEM245,
TMEM79, TMEM87B, TNFAIP1, TNS1, TOMM40L, TOR1A, TPGS1, TPH2, TRAK2, TRAPPC13, TRIM23, TRIP4, TRMT6, TSC2, TSLIG1, TSLIG2, TSLIG3B, TSNAXIP1, TSSC4, TSSK3, TTC13, TTC21B, TUBGCP6, TUFT1, TULP2,
TULP3, TXNDC15, TXNDC2, TYW2, UBA5, UBALD2, UBE2E2, UBE2G2, UBE2O, UBE2Q2, UBE3C, UBR3, UBXN2A, UBXN8, UCKL1, UFL1, UGCG, UQCC1, UQCR10, URB2, UROD, USF2, USP1, USP10, USP20,
USP31, USP35, USP39, USP48, UTP11, UTP15, VAC14, VARS2, VCPKMT, VILL, VMA21, VMP1, VPS25, VPS29, VPS50, VPS9D1, WBP1, WBP2, WDHD1, WDPCP, WDR1, WDR11, WDR4, WDR62, WDR87,
WNK1, XKR9, XRN2, XYLT2, YKT6, YPEL4, ZBTB14, ZBTB17, ZBTB35, ZCCHC7, ZDHHC5, ZFYVE1, ZGLP1, ZGPAT, ZMAT5, ZMYND8, ZNF169, ZNF175, ZNF185, ZNF225, ZNF280C, ZNF280D, ZNF311, ZNF354B, ZNF444,
ZNF484, ZNF507, ZNF585A, ZSCAN31, ZSWIM9
